2'-deoxyribonucleotide biosynthetic process
Xenopus laevis, Gene Ontology annotations

The chemical reactions and pathways resulting in the formation of a 2'-deoxyribonucleotide, a compound consisting of 2'-deoxyribonucleoside (a base linked to a 2'-deoxyribose sugar) esterified with a phosphate group at either the 3' or 5'-hydroxyl group of the sugar.

Identifier: GO:0009265
Synonyms: 2'-deoxyribonucleotide anabolism; 2'-deoxyribonucleotide biosynthesis; 2'-deoxyribonucleotide formation; 2'-deoxyribonucleotide synthesis
Parent terms: is a nucleotide biosynthetic process; is a 2'-deoxyribonucleotide metabolic process; is a deoxyribose phosphate biosynthetic process
Child terms with annotated genes: deoxyribonucleoside triphosphate biosynthetic process (3); pyrimidine deoxyribonucleotide biosynthetic process (8)
Aspect: biological process
Evidence codes: IEA electronic annotation

Genes annotated directly (1):
- rrm1.L (ribonucleotide reductase M1 L homeolog): acts upstream of or within, IEA

Further genes annotated to more specific terms (8):
cmpk2.L cmpk2.S dtymk.S dut.L dut.S nme3.L nme3.S tyms.L
